microRNA set: MYH14
Species: Homo sapiens
Database: miEAA, miRTarBase mature

microRNAs (57):
- hsa-miR-1249-5p
- hsa-miR-1275
- hsa-miR-1321
- hsa-miR-149-3p
- hsa-miR-185-5p
- hsa-miR-193b-3p
- hsa-miR-2467-3p
- hsa-miR-3127-5p
- hsa-miR-363-5p
- hsa-miR-412-3p
- hsa-miR-4271
- hsa-miR-4306
- hsa-miR-4428
- hsa-miR-4506
- hsa-miR-4510
- hsa-miR-4525
- hsa-miR-4533
- hsa-miR-4644
- hsa-miR-4651
- hsa-miR-4665-5p
- hsa-miR-4693-3p
- hsa-miR-4723-5p
- hsa-miR-4725-3p
- hsa-miR-4728-5p
- hsa-miR-4739
- hsa-miR-4747-5p
- hsa-miR-4756-5p
- hsa-miR-5000-5p
- hsa-miR-5010-5p
- hsa-miR-5192
- hsa-miR-5196-5p
- hsa-miR-5680
- hsa-miR-5698
- hsa-miR-608
- hsa-miR-6127
- hsa-miR-6129
- hsa-miR-6130
- hsa-miR-6133
- hsa-miR-615-3p
- hsa-miR-625-5p
- hsa-miR-6716-5p
- hsa-miR-6731-5p
- hsa-miR-6745
- hsa-miR-6760-5p
- hsa-miR-6780b-5p
- hsa-miR-6782-5p
- hsa-miR-6785-5p
- hsa-miR-6797-5p
- hsa-miR-6798-5p
- hsa-miR-6870-5p
- hsa-miR-6873-5p
- hsa-miR-6883-5p
- hsa-miR-7111-5p
- hsa-miR-8071
- hsa-miR-8085
- hsa-miR-877-3p
- hsa-miR-9500
